Organism: Schizosaccharomyces pombe
Source: Gene Ontology annotations
Aspect: cellular component
Evidence codes: IEA electronic annotation

Genes annotated directly: part of, IEA (5):
sec65 srp14 srp21 srp54 srp72

Further genes annotated to more specific terms (1):
srp68

GO term: signal recognition particle
A complex of protein and RNA which facilitates translocation of proteins across membranes.
Identifier: GO:0048500
Parent terms: is a ribonucleoprotein complex; part of cytoplasm
Child terms with annotated genes: signal recognition particle, endoplasmic reticulum targeting (6)
